CAMBINOL
Homo sapiens, Probes & Drugs

Targets (12):
- SIRT1 (sirtuin 1): inhibitor; biochemical pActivity 4.25
- CYP3A4 (cytochrome P450 family 3 subfamily A member 4): biochemical pActivity 6.2
- SIRT3 (sirtuin 3): biochemical pActivity 4.89
- SIRT5 (sirtuin 5): inhibitor; biochemical pActivity 4.37
- CYP2C19 (cytochrome P450 family 2 subfamily C member 19): biochemical pActivity 7.1
- SIRT2 (sirtuin 2): inhibitor; biochemical pActivity 4.26; cellular pActivity 4.38
- CYP2C9 (cytochrome P450 family 2 subfamily C member 9): biochemical pActivity 5.1
- SMPD3 (sphingomyelin phosphodiesterase 3): biochemical pActivity 5.16; cellular pActivity 5.3
- TSHR (thyroid stimulating hormone receptor): biochemical pActivity 5.6
- HSD17B10 (hydroxysteroid 17-beta dehydrogenase 10): biochemical pActivity 5.3
- HIF1A (hypoxia inducible factor 1 subunit alpha): biochemical pActivity 5.5
- CYP1A2 (cytochrome P450 family 1 subfamily A member 2): biochemical pActivity 6.0
